GO term: vein smooth muscle contraction
Species: Xenopus tropicalis
Database: Gene Ontology annotations
Description: A process in which force is generated within smooth muscle tissue, resulting in a change in muscle geometry. This process occurs in the vein. Force generation involves a chemo-mechanical energy conversion step that is carried out by the actin/myosin complex activity, which generates force through ATP hydrolysis. The vein is a vessel carrying blood away from the capillary beds.
Identifier: GO:0014826
Parent terms: is a phasic smooth muscle contraction; is a vascular associated smooth muscle contraction
Aspect: biological process
Evidence codes: IBA biological aspect of ancestor

Genes annotated directly (3):
- edn1 (endothelin 1): involved in, IBA
- edn2 (endothelin 2): involved in, IBA
- edn3 (endothelin-3): involved in, IBA
